Organism: Gallus gallus
Source: Gene Ontology annotations
Aspect: molecular function
Evidence codes: IBA biological aspect of ancestor; IEA electronic annotation; ISS sequence or structural similarity

Genes annotated directly (3):
- NOG (noggin): enables, IBA; IEA
- HSP90AB1 (heat shock protein 90 alpha family class B member 1): enables, IEA; ISS
- NOG2 (noggin 2): enables, IBA

Genes annotated directly: enables, IEA (6):
GREM1, CRHBP, IGFBP2, LGALS3, CER1, LTBP1

GO term: receptor ligand inhibitor activity
Binds to and decreases the activity of the ligand of a signaling receptor.
Identifier: GO:0141069
Synonyms: signaling receptor ligand inhibitor activity
Parent terms: is a molecular function inhibitor activity
